Organism: Homo sapiens
Source: Harmonizome dataset Klijn et al., Nat. Biotechnol., 2015 Cell Line Gene CNV Profiles
Set type: cell line
Association: gene-cell line associations by copy number variation of gene across cell lines
Measurement: copy number variation by microarray

High copy number (1642):
PATE2, MGC39545, PATE1, PATE3, PATE4, STT3A, ACRV1, EI24, CHEK1, METTL13, DDX25, HYLS1, PUS3, RBM7, C11orf71, REXO2, OR8B8, MIR3658, RCSD1, LOC100128751, LOC100127910, PRRX1, MIR1295A, MIR1295B, FMO3,
FMO9P, TADA1, POGK, SLC19A2, C1orf105, PIGC, LOC100505991, LOC338667, GORAB, LINC01142, SCYL3, CDON, NTMT2, MIR3119-1, MIR3119-2, MROH9, GPR161, SFT2D2, F5, GPR52, FEZ1, BLZF1, CCDC181, NME7, SUCO,
KIFAP3, DNM3, FMO6P, FIRRM, MPZL1, UCK2, NXPE1, NXPE4, CD1A, NXPE2, CD1E, CD1C, NNMT, OR8B12, OR8B2, OR8B3, OR8B4, CD1B, MIR199A2, MIR214, DNM3OS, MIR3120, OR6K2, DCAF6, OR6P1,
OR10X1, OR10Z1, SPTA1, OR6N1, OR6N2, OR6K3, IFI16, AIM2, OR6K6, PYHIN1, MIR765, RGS4, LRRC71, RGS5, MNDA, OR8D2, MIR1255B2, NUF2, GPA33, STYXL2, CRP, CD247, FCRL6, DUSP23, SLAMF8,
CREG1, APCS, OR10T2, PIGM, VAMP4, TIPRL, SLAMF9, CFAP45, TAGLN2, IGSF9, SNHG28, VSIG8, LINC01133, LINC00626, ANKRD36BP1, DPT, LOC100505918, MIR557, TBX19, FLG, ILDR2, PBX1, HSD17B7, DDR2, KIRREL1,
OR8A1, XCL1, MAEL, FAM78B, ADCY10, FCRL2, FCRL3, LMX1A, MIR921, LOC100505795, OR10K2, OR6Y1, OR10K1, OR10R2, MPC2, NCSTN, NHLH1, SUMO1P3, LOC100287049, PEX19, COPA, ETV3L, ARHGEF11, VANGL2, TNFSF4,
RC3H1, SNORD47, SNORD81, SNORD80, ZBTB37, SNORD79, GAS5-AS1, SERPINC1, SNORD44, GAS5, SNORD77, SNORD74, SNORD75, SNORD78, SNORD76, DARS2, LOC400794, XCL2, LRRC52, GPRIN3, FAM76B, MGST3, CEP57, MTMR2, RXRG,
ATP1B1, LOC100506023, KBTBD3, AASDHPPT, KIRREL1-IT1, FAM13A, SLC36A4, PRDX6, SNCA, CYCSP52, ETV3, POU2F1, SLAMF6, SLAMF7, NOS1AP, TIGD2, CD48, CFAP126, CENPL, ALKBH8, SESN3, CWF19L2, CUL5, SLC35F2, RAB39A,
SLN, ANKRD45, ELMOD1, LOC730159, PCP4L1, LOC643923, CADM3-AS1, MSANTD4, GRIA4, ACKR1, SLC9C2, CADM3, LOC100129203, LOC646268, OR10J1, KLHL20, RABGAP1L, FCER1A, OR10J3, FMO1, TNFSF18, ALDH9A1, LOC100147773, TMCO1, LOC440700,
LY9, CD244, SELP, ITLN2, ITLN1, METTL18, FGL1, F11R, OLFML2B, TOP1P1, FMO4, B3GAT1, SDHC, CCDC190, FCRL1, CD84, SLAMF1, MIR4654, SNCA-AS1, CARD17P, CARD18, CASP1, CARD16, MMRN1, FASLG,
SELL, SELE, GLB1L2, FCRLA, MIR4490, SPRR4, FMO2, PGLYRP4, PEAR1, NAALAD2, UAP1, MYOC, MPZ, GUCY1A2, DDI1, PKNOX2, FCGR2B, PCM1, PRRC2C, SPATA46, MIR556, FOLH1B, TRIM77, TRIM49D2, TRIM53AP,
TRIM51EP, TRIM64B, TRIM49, TRIM64, UBTFL1, TRIM49C, TRIM49D1, PDGFD, DEUP1, FCRLB, C1orf226, ACAT1, SHE, ATF6, IGSF9B, MIR4697, FDX1, ARHGAP20, RIIAD1, NBPF10, CHORDC1, NTM, LINGO4, RORC, SMCP,
DUSP12, CD1D, SPRR1A, TDRKH, MRPL9, IVL, IL6R, FCRL5, LCE6A, C2CD4D, CD5L, MIR4693, PGLYRP3, NCAPD3, MIR548AV, JAM3, KIRREL3, LOC100505797, FCRL4, B3GAT1-DT, UHMK1, TUFT1, FCGR2A, LOC100132111, NUDT4B,
NOTCH2NLA, RPL31P11, OR8D1, SH2D1B, VPS26B, FCGR3A, CELF3, HSPA6, CNTN5, GRIK4, THYN1, GLB1L3, ACAD8, LOC100130507, LOC100128239, SNX27, TSTD1, ASAH1, NLRX1, MIR4319, ZNF407-AS1, NHERF4, SPATA19, LINC00900, CCDST,
ANKK1, FLG2, CRNN, PCSK7, DCAF8, SLC37A2, MIR554, CGN, LONRF1, MIR3926-2, MIR3926-1, RPTN, LOC100131107, S100A11, TCHHL1, TCHH, CDC42SE1, ARHGAP42, DRC12, PPIAL4A, NBPF8, LOC730257, LINC00623, NTM-AS1, DRD2,
MLLT11, CXXC1, HEPACAM, MBD1, TAGLN, ATP8B2, ROBO3, ROBO4, HEPN1, DCUN1D5, LCE5A, CRCT1, OR10J5, LOC100652768, KHDC4, SIDT2, CNDP1, SRGAP2B, TDRD10, NR1I3, KIRREL3-AS2, RNF214, BACE1-AS, BACE1, CFAP53,
MCAM, OPCML, TMEM218, SNORA80E, SCARNA4, RIT1, SYT11, ZBTB16, PIP5K1A, TIPE2, SCNM1, TNFAIP8L2-SCNM1, LYSMD1, VPS72, TMOD4, TTC12, PSMB4, MIR4771-1, RFX5, LOC100507670, ZNF687, PI4KB, LCE1A, SELENBP1, PSMD4,
FCGR2C, LINC02873, RUMY4, PPIAL4G, RNF26, ANXA9, LOC100652743, PGR, LCE1B, MIR4435-1, C1orf56, MINDY1, PRUNE1, BNIPL, FXYD2, AQP10, C1QTNF5, MFRP, LORICRIN, LINC01630, LOC729173, CYTOR, TECTA, PAFAH1B2, MIR3920,
MIR4301, DYNC2H1, TMPRSS13, CERS2, MIR3167, KIRREL3-AS3, TBCEL, MMP20, MMP8, MMP27, S100A10, KPRP, MIR4492, MMP13, WTAPP1, MMP10, MMP1, MMP3, MMP12, LCE1F, LCE1D, LCE1E, LCE1C, CBL, FXYD6-FXYD2,
PRR9, SEMA6C, GABPB2, NECTIN1, USP2, KPLCE, NRGN, VSIG2, ESAM, APOA5, TNFRSF11A, MSANTD2, LOC100130428, LOC100507283, ANGPTL5, BCL9L, MAML2, ZPR1, TMPRSS5, ADAMTS8, LIX1L, TRIM29, TXNIP, PEX11B, RBM8A,
ANKRD34A, GNRHR2, POLR3GL, HJV, ITGA10, CXCR5, LCE4A, LCE2A, FXYD6, LCE2C, LCE2B, LCE2D, ANKRD35, HTR3A, SCN2B, SORL1, CEP126, SNORD14E, SNORD14D, SNORD14C, HSPA8, KCNN3, CFAP300, LCE3E, TREH,
ST14, KCNJ5-AS1, KCNJ5, MMP7, SENCR, ASTN1, LOC100507431, PHLDB1, GRAMD1B, USP2-AS1, HRNR, PIAS3, NUDT17, SNX19, HAX1, CLMP, ZNF202, UBAP2L, RAX, FLI1, NCAM1, MIR488, BUD13, SIK3, BCL9,
ACP6, ADAMTS15, APOC3, APOA1, HTR3B, SIK3-IT1, APOA4, GJA5, SCN3B, SIAE, CPLX4, LCE3D, LCE3A, LCE3B, LCE3C, USP28, SCN4B, ZW10, CLDN25, CADM1, NCAM1-AS1, SPA17, GON4L, SPRR3, JAML,
POU2F3, FYRD1, MIR5011, CCDC15, LOC341056, MIR4493, THY1, SEC22B, SC5D, BRINP2, GRP, CFAP141, LTAP1, MIR190B, OAF, ETS1, LOC100128242, YAP1, OR6M1, TPM3, NRG1-IT3, THEM5, ZBTB44, LOC340357, TMPRSS4,
YY1AP1, MSTO1, MSTO2P, POLR3C, KCNJ1, GJA8, DAP3, PFN1P2, LMAN1, PANX3, BSX, LELP1, NFRKB, POU5F1P4, ASH1L, TP53AIP1, MPZL3, TRPC6, OR4D5, OR6T1, OR8D4, UBASH3B, LOC649133, SETDB1, OR6X1,
PAPPA2, IL10RA, TMEM45B, MIR5087, FAM13A-AS1, DDX6, ARHGEF12, TMEM225, LOC100507548, RNF115, KDSR, PLEKHO1, VWA5A, MPZL2, CRTAM, TLCD5, GPHRB, LOC284561, NBPF9, SEC11C, THEM4, TEX12, IL18, SPRR1B, UBE4A,
CD3G, LINC00624, SDHD, TIMM8B, ASH1L-AS1, RNVU1-7, NBPF11, NAP1L5, RNU6-33P, HERC3, CFAP68, FDXACB1, PRDM10, BARX2, PIGN, MIR100HG, LOC100131626, SERPINB5, BCO2, VPS45, BLID, MIR125B1, NKAPD1, PDZK1, CD160,
GPHRA, TMEM25, TTC36, OR10S1, CASP5, OTUD7B, LOC100507165, ARCN1, ANP32E, CA14, APH1A, C1orf54, KMT2A, CIART, CD3D, MRPS21, ATP5MG, IFT46, SMIM35, RELCH, DENND4B, CRTC2, CD3E, LOC653513, SLC39A1,
OR8G1, C11orf52, HSPB2-C11orf52, JHY, CRYAB, HSPB2, PIH1D2, DLAT, DIXDC1, POGZ, MIR100, MIRLET7A2, LOC643542, VPS4B, ALG9, APLP2, LOC100505824, HYDIN2, NBPF12, HYDIN, HSPA7, FCGR3B, OR10G4, OR10G9, OR10G8,
CREB3L4, RAB13, JTB, OR8G5, OR8G2P, OR10G7, RPS27, PTS, ARHGAP32, LOC100506870, PLET1, PRDM10-DT, LOC728989, CASP12, SPRR2G, SPRR2C, LOC643733, IZUMO1R, ANKRD49, MRE11, PPP2R1B, LOC729305, GPR83, MIR548L, PRPF3,
CHD1L, NUP210L, PANX1, POGLUT3, FAT3, EPHA5-AS1, PDIA3P1, CASP4, HEPHL1, NPAT, EXPH5, CCDC102B, EPHA5, SIK2, TARS2, ECM1, FALEC, LAYN, FMO5, ATM, MIR5698, C11orf97, COP1, PRKAB2, VSTM5,
TECRL, C11orf65, RPRD2, PCMTD1, GBA1, MED17, PIWIL4, RUSC1, ENTREP3, SCAMP3, CLK2, MIR4257, ADAMTSL4, PKLR, HCN3, SRSF8, FDPS, RUSC1-AS1, KCNJ10, ENDOD1, ENSA, FUT4, MCL1, MTNR1B, MIR34C,
MIR34B, HOATZ, MTX1, GBA1LP, LOC100510710, SPRR2F, BKGD, SNORA8, SNORA1, SNORA18, MIR1304, SNORA40, TAF1D, SNORD6, SNORD5, THBS3, SNORA32, SCARNA3, PPIAL4C, LINC00869, FAM231D, LOC642441, SCARNA9, SNORA25, DDX10,
PEA15, LOC100128993, CASQ1, CEP295, BTG4, LMNA, MIR92B, MUC1, MEX3A, SEMA4A, SLC25A44, SPRR2D, GATAD2B, IQGAP3, LOC644277, AMOTL1, ZNF407, ST3GAL4, RDX, C11orf87, SKCG-1, PMF1, LOC100132078, PMF1-BGLAP, TTC24,
RAB25, SMCO4, NAXE, TRIM46, THOP1, LOC388692, LOC645262, LOC100293748, ZC3H12C, LAMTOR2, BCAN, FCGR1CP, UBQLN4, KDM4E, GPATCH4, HAPLN2, SGTA, NES, MIR4491, SLC39A3, SEC16B, POU2AF1, SPRR2B, SPRR2E, SPRR2A,
KDM4D, CWC15, NDUFS2, ADAMTS4, BGLAP, FCER1G, MIR555, NTRK1, INSRR, ATP1A2, MIR1261, ATP1A4, LOC730102, POU2AF3, POU2AF2, IGSF8, KCNJ9, PAQR6, GLMP, TMEM79, SMG5, RASAL2-AS1, MEF2D, COLCA1, APOA2,
B4GALT3, MIR5187, PRG4, VHLL, TSACC, CCT3, TOMM40L, CRABP2, TOR1AIP2, SH2D2A, MRPL24, ATCAY, DIRAS1, HDGF, TMPRSS9, PRCC, MIR9-1HG, MIR637, DAPK3, NMRK2, ZFR2, NETO1, KRTCAP2, USP21, PPOX,
UFC1, MIR9-1, TIMM13, TPR, SSR2, H3C13, H3C14, H4C14, H2AC18, ARNT, LMNB2, TCEA1, CACTIN, RNVU1-18, DPM3, MIR1260B, EEF2, SNORD37, HMG20B, TOR1AIP1, METTL25B, DOT1L, SLC50A1, GIPC3, TBXA2R,
DCC, MAP2K2, CACTIN-AS1, PIP5K1C, PLK5, ISG20L2, H2BC21, H2AC21, H2AC20, H2BC18, AP3D1, DAZAP1, RPS15, APC2, IZUMO4, PCSK4, REEP6, ADAMTSL5, C19orf25, LOC100131541, GAMT, NIT1, DEDD, H2BC20P, H3C15,
H4C15, H2AC19, SV2A, BOLA1, MTMR11, SF3B4, FCGR1A, DOK6, BCL2, MED16, CTSK, ARHGEF2, FZR1, STK11, MFSD12, PIAS4, NDUFS7, MUM1, TEKTIP1, MATK, CIRBP, CIRBP-AS1, ZBTB7A, MOB3A, SETBP1,
ATP5F1D, MIDN, CBARP, LOC645166, SPPL2B, PLEKHJ1, MIR1227, KLHDC9, PYGO2, SHC1, CKS1B, MIR4258, PBXIP1, MEX3D, PFDN2, CPT1B, ZNF554, ZNF555, LOC100128568, NECTIN4, KLHDC7B, SYCE3, RHBG, MBD3, FAM174C,
MLLT1, UQCR11, EFNA2, PMVK, CCDC82, JRKL, RXFP4, R3HDM4, PDC, LENEP, FLAD1, TCF3, ABCG4, JRKL-AS1, RAX2, LSM7, EFNA1, ARID3A, DOHH, LOC729732, TUBB4A, NBPF15, SBNO2, ODR4, RANBP3,
DENND1C, OCLM, ZBTB7B, ZNF556, RFX2, TYMP, CIMAP1B, JSRP1, AMH, MIR4321, SF3A2, TLE2, PPIAL4E, PPIAL4F, FLJ37786, BTBD2, APBA3, TJP3, MKNK2, PEAK3, KISS1R, GADD45B, DCST2, LOC389607, MRPL54,
SLC25A23, CSNK1G2, CRB3, GPX4, LOC100129831, LINGO3, SKA1, ARHGAP30, CREB3L3, ZNF77, ATP9B, DCST1, LOC100505666, KLF16, ZNF57, TLE6, HR, UBE2Q1, EFNA3, PEBP4, CFD, ELANE, GFRA2, ACER1, NFATC1,
FHIP2B, ADAM15, MIR3940, KHSRP, SLC25A41, GTF2F1, LOC390877, PTBP1, SH2D3A, LOC100130856, BMP1, NUDT18, MIR548B, POLR2E, ARHGAP45, PSPN, ABCA7, ALKBH7, WDR18, KDM4B, NCLN, CLPP, TMIGD2, FSD1, USF1,
CHRNB2, EFNA4, CAPS, STAP2, FAM90A20, SHD, ABHD17A, CTDP1, CSNK1G2-AS1, BIN3, SIRT6, DMTN, PRTN3, BIN3-IT1, FUT5, MIR4745, TLE5, AZU1, MIR3187, PLPPR3, CCAR2, LOC401442, SMIM24, TRIP10, LGI3,
PDLIM2, ACSBG2, ERICH1, REEP4, ADAR, GPR108, TNFSF9, C8orf58, S100A4, S100A3, S100A2, SORBS3, ADAT3, KCNG2, ANKRD24, SCARA5, SCAMP4, S100A5, TMEM123, BIRC3, S1PR4, BIRC2, MPND, REXO1, DEFB109B,
USP17L1, USP17L4, FAM66B, ZNF705G, R3HCC1, CELF5, LOC100288123, PHYHIP, PALM, DOK2, NDUFA11, LOC286114, ZNF236, GNG7, MIR1909, SAFB2, CBLN2, PPIAL4D, DOCK5, CTSS, RNF126, SH3GL1, S100A6, GNA11, XPO7,
FUT6, FGF17, VAV1, PRSS57, FSTL3, DLGAP2, MISP, EGR3, LINC00965, FAM90A3, FAM90A15, FAM90A5, FAM90A13, C3, PTPRS, TMEM259, EBI3, CNN2, GRIN3B, S100A16, SALL3, RHOBTB2, TINCR, HCN2, VMAC,
ONECUT3, DUS3L, LZTS1, FUT3, USP17L3, USP17L8, FAM90A12, FAM66E, MIR548I3, SFTPC, MSC, SAFB, NPM2, LOC100507156, ATP8B3, CHAF1A, MIR4746, UBXN6, ZNF705B, LOC392232, FAM90A10, FAM90A14, FAM90A9, DEFB4B, DEFB4A,
DEFB107B, DEFB107A, SPAG11B, SPAG11A, DEFB105A, DEFB105B, FAM90A8, FAM90A18, DEFB106A, DEFB106B, DEFB103B, DEFB103A, DEFB104B, DEFB104A, FAM90A7, PRR23D2, PRR23D1, FAM90A19, NRTN, XAB2, PCP2, PET100, PRR22, CATSPERD, STXBP2,
LOC645321, LOXL2, GNA15, FGF22, LOC400655, MIR3674, CDH19, YJU2, S100A14, MICOS13, HSD11B1L, RPL36, TRAM1, EPHX2, S100A13, LOC285762, S100A1, POLR3D, CDH7, LONP1, CHMP7, MAN1A1, S100A7, LOC100131655, C8orf74,
GOLPH3L, BSG, POLRMT, S100A7P3, S100A7A, S100A8, ZNRF4, MYOM2, PARD6G, CDC34, GZMM, MIR320A, SLC66A2, FAM86B3P, NBPF14, LZTS1-AS1, TNFSF14, KCTD9, KBTBD11, CLN8, CDCA2, LOC286083, RETN, HORMAD1, CHTOP,
ILF2, SNAPIN, MIR4287, TRPA1, MIR4286, CLU, S100A12, LOC100507071, MIR596, CAMSAP3, NFIC, MBP, NUGGC, PARD6G-AS1, LOC400661, TRAPPC5, DPYSL2, NEFL, FCER2, TNFRSF10D, CSGALNACT1, PIWIL2, CTXN1, MAP2K7, SNAPC2,
LOC100505853, XKR6, DPP9-AS1, TIMM44, MIR1302-11, WASH5P, LINC01002, OR4F17, FAM138F, CCBE1, SLC18A1, TNFRSF10A, PLPP2, SHC2, FAM87A, TNFRSF10A-DT, MCEMP1, GNRH1, MIR598, NPR1, NEFM, LOC284294, SPMAP2, ATP6V1B2, ARHGEF10,
CD70, HDGFL2, CHRNA2, S100A9, ARHGEF18, XKR9, TNFRSF10B, TXNL4A, HSBP1L1, TPGS1, LRRC8E, MIR1322, SMIM21, CSMD1, PNPLA6, PTK2B, LOC286190, DPP9, CLEC4G, PLIN4, C2CD4C, MYDGF, SAXO5, ZNF358, LACTB2,
RTTN, CIMAP1D, LINC00208, DHPS, MIER2, MCPH1, MIR124-1, MIR124-1HG, ELAVL1, ADGRE1, LOC100132057, LINC01138, ADNP2, TMX3, LOC339298, MAN2B1, ADAM7, MYO5B, EBF2, SLC39A14, TNFRSF10C, NKX2-6, LOC254896, LOC286059, XKR5,
SOX7, MYO1F, RBFA, RBFADN, PTGR3, PINX1, FBXO15, CHKB-CPT1B, LOC100128573, ZNF516, LOC100505776, LYPLA2P2, ADAM28, FLJ22184, MCOLN1, UHRF1, TNPO2, LOC648044, FBXW9, CLEC4M, MADCAM1, TIMM21, LOC100131395, ENTPD4, WDR83OS,
TIPE1, WDR83, CD209, DEFA5, MIR4747, CD226, ADAMDEC1, LOC400654, STC1, LOC100287015, LOC100505817, FLJ44313, C18orf63, TSHZ1, PCGEM1, DEFA4, PPP3CC, WDR7, MTMR7, LOC157273, LOC100507530, SNORD41, PRAM1, PEX11G, DEFA1B,
DEFA3, DEFA1, DEFT1P2, DEFT1P, BLK, ZNF414, MSRA, LPL, SERPINB10, SCARA3, MUC16, SLC25A37, NKX3-1, ADGRE4P, INTS3, EVI5L, PNOC, SLC27A3, MIR7-3, MIR7-3HG, TICAM1, MTUS1, TNKS, FEM1A, AGPAT5,
ANGPT2, LOC343052, CLEC4GP1, SERPINB2, HMSD, LINC02905, MIR597, MIR4659A, MIR4659B, DSEL, PNMA2, ARRDC5, MTMR9, DEFB135, DEFB136, LINC00305, DEFB134, DEFA10P, PRSS55, RNU6-39P, FAM167A, CCDC25, ZNF395, RIT2, TRIR,
HNRNPM, MIR3622A, MIR3622B, FDFT1, RP1L1, SLC35G5, PLIN5, SERPINB8, LRG1, PRAG1, FAM167A-AS1, TDH, NEIL2, ADAMTS10, TRIM35, PDE4A, CDC37, MIR1181, LOC649352, SEMA6B, TYK2, SLC44A2, ICAM4, ICAM5, TUSC3,
FAM66A, LINC00908, OR4F21, CTSB, PPP1R3B, SGCZ, PBK, ZNF317, ELP3, LOC100129129, TXNL1, RTBDN, SH2D4A, LOC100506990, FAM86B2, DEFB109A, FAM90A25P, SYCE2, RPL23AP53, GATA4, STMN4, PLIN3, AP1M2, MIR5695, MIR4660,
GET3, ILF3-DT, INTS9, ESCO2, PHLPP1, GS1-24F4.2, KEAP1, PIN1, ERI1, FLJ25758, S1PR5, CDKN2D, KRI1, ZNF596, MIR4320, CCL25, SOCS6, DIPK1C, KLF1, ADRA1A, CYB5A, GCDH, FARSA, NAT1, MIR548H4,
DEFA6, DNASE2, OR2Z1, RNASEH2A, TRMT9B, NSAP11, PRDX2, MAST1, FBXL12, ODAD3, PRKCSH, CD320, PSD3, GALR1, DNM2, LOC100133267, ZNF705D, DEFB1, CNN1, DEFB130A, ECSIT, BEST2, OR7G3, ELOF1, MBD3L2,
MBD3L3, MBD3L4, MBD3L5, LOC729458, NDUFA7, RPS28, MIR4748, SNORD58A, SNORD58B, INSR, CALR, UBL5, EXTL3, ATG4D, CARM1, MIR1238, MIR5684

Set: NCI-H929
Human multiple myeloma cell line; established from the pleural effusion of a 62-year-old white woman with myeloma (IgAkappa) at relapse. (BRENDA Tissue and Enzyme Source Ontology, BTO_0002416)
